Organism: Homo sapiens
Source: DrugCentral

Targets (11):
- ADRA1B (adrenoceptor alpha 1B): agonist; mechanism of action; pKi 6.5; gpcr
- DRD2 (dopamine receptor D2): pKi 6.04; gpcr
- SLC6A2 (solute carrier family 6 member 2): pKi 5.434; transporter
- DRD1 (dopamine receptor D1): pKd 4.26; gpcr
- ADRA2A (adrenoceptor alpha 2A): agonist; mechanism of action; pKi 6.559; gpcr
- ADRA1A (adrenoceptor alpha 1A): agonist; mechanism of action; pKi 5.7; gpcr
- ADRB1 (adrenoceptor beta 1): pKi 5.401; gpcr
- ADRB2 (adrenoceptor beta 2): agonist; mechanism of action; pKd 6.2; gpcr
- ADRA2C (adrenoceptor alpha 2C): agonist; mechanism of action; pKi 6.449; gpcr
- ADRA1D (adrenoceptor alpha 1D): agonist; mechanism of action; pKi 6.66; gpcr
- ADRA2B (adrenoceptor alpha 2B): agonist; mechanism of action; pKi 6.401; gpcr

Compound: epinephrine
